Gene list: Negative Regulation of Extrinsic Apoptotic Signaling Pathway in Absence of Ligand (GO:2001240)
Species: Homo sapiens
Database: Enrichr library GO Biological Process 2026
Set type: genes annotated to a Gene Ontology biological process
Resource: http://www.geneontology.org/

Genes (25):
EYA1, HSPA1B, IFI6, CSF2, EYA4, MAPK7, IL1A, BCL2, HSPA1A, MCL1, PF4, KLF4, GATA1, SNAI2, AKT1, MAP2K5, BCL2L1, TNF, UNC5B, EYA2, NRG1, IL1B, TERT, GDNF, EYA3
